Skin Ulcer
Homo sapiens, Enrichr library DisGeNET

Set type: genes associated with a disease
Resource: https://www.disgenet.org

Genes (83):
TINF2, NHP2, PCNA, TRPV3, GAST, IL17F, ITGB2, ANGPT1, HGF, TP63, LTBR, FCGR2A, SFI1, NFE2L2, MBTPS2, ANTXR2, IL17RC, IL2, KIAA0319L, LMNA, BMS1, CLEC7A, IKBKG, PDGFB, OGT,
BTK, DLL4, TAP1, CNOT1, PKP1, NOD2, HLA-B, GBE1, GABPA, SLC39A4, LAMA3, NOP10, FERMT1, STAT3, USB1, SPTLC2, CXCL12, CCR6, IL12B, PSTPIP1, PARN, TERT, TRAF3IP2, GJB2, SMN2,
PAGR1, PEPD, GALNS, DKC1, MLX, RTEL1, CCT5, IL17RA, AQP5, TERC, LAD1, CXCL8, NGF, WRAP53, CCN2, CD1A, COL17A1, CTC1, TREX1, CAV1, LBR, MET, NTRK1, TAPBP, GJB6,
COL1A1, DOCK8, WRN, IRF5, LYST, ATP2C1, HLA-DRB1, TAP2
